Paramecium tetraurelia: curated Gene Ontology annotations
Source: UniProt-GOA
Evidence codes: IDA direct assay; IMP mutant phenotype; IPI physical interaction; ISS sequence or structural similarity

cytochrome-c oxidase activity (molecular function, GO:0004129)
- COI (Cytochrome c oxidase subunit 1): enables, ISS
- COII (Cytochrome c oxidase subunit 2): enables, ISS

protein binding (molecular function, GO:0005515)
- CAM (Calmodulin): enables, IPI with UniProtKB:P04775 PMID:21439835

cilium assembly (biological process, GO:0060271)
- CFAP20 (Cilia- and flagella-associated protein 20): involved in, IMP PMID:20118210

inner dynein arm assembly (biological process, GO:0036159)
- CFAP300 (Cilia- and flagella-associated protein 300): involved in, IMP PMID:29727692

outer dynein arm assembly (biological process, GO:0036158)
- CFAP300: involved in, IMP PMID:29727692

positive regulation of cell motility (biological process, GO:2000147)
- CFAP20: involved in, IMP PMID:20118210

positive regulation of cilium beat frequency involved in ciliary motility (biological process, GO:0120030)
- CFAP300: involved in, IMP PMID:29727692

regulation of cilium beat frequency involved in ciliary motility (biological process, GO:0060296)
- CFAP20: involved in, IMP PMID:20118210

ciliary basal body (cellular component, GO:0036064)
- CFAP20: located in, IDA PMID:20118210

cilium (cellular component, GO:0005929)
- CFAP20: located in, IDA PMID:20118210

cytoplasm (cellular component, GO:0005737)
- CFAP300: located in, IDA PMID:29727692

mitochondrial inner membrane (cellular component, GO:0005743)
- MT-CYB (Cytochrome b): located in, ISS
- COI: located in, ISS
- COII: located in, ISS

motile cilium (cellular component, GO:0031514)
- CFAP300: located in, IDA PMID:29727692
